Organism: Homo sapiens
Source: miEAA, miRWalk Pathways mature

microRNAs (5):
hsa-miR-22-3p, hsa-miR-335-5p, hsa-miR-16-5p, hsa-miR-30b-5p, hsa-miR-26b-5p

microRNA set: WP550 Biogenic Amine Synthesis
